Organism: Homo sapiens
Source: miEAA, miRPathDB GO Biological process mature

microRNAs (2):
- hsa-miR-100-5p
- hsa-miR-3146

microRNA set: proton transmembrane transport
